TARBP1
Homo sapiens, miEAA, NPInter mature

microRNAs (4):
- hsa-miR-362-5p
- hsa-miR-409-5p
- hsa-miR-431-5p
- hsa-miR-500b-5p
